lipodystrophy
Homo sapiens, Harmonizome dataset HPO Gene-Disease Associations

Link: http://compbio.charite.de/hpoweb/showterm?id=HP:0009125
Set type: phenotype
Association: gene-phenotype associations by mapping disease genes to disease phenotypes
Measurement: association by data aggregation

Genes (60):
DMD FUCA1 TNNC1 CRYAB CSRP3 GATAD1 PPP1R3A BAG3 AGPAT2 TMPO ABCC9 ACTC1 TNNI3 PSEN1 RAF1 PLIN1 TPM1 WRN DES FKTN LAMA4 PRDM16 MYBPC3 PPARG TNNT2
PSEN2 SCN5A FHL2 ACTN2 RBM20 VCL COL3A1 MYH6 BSCL2 POLD1 FOS CLMP MYH7 TXNRD2 LMNB2 PLN SDHA TTN FBN1 LMNA FLNA TCAP SGCD CAV1 TAFAZZIN
LDB3 ZMPSTE24 BANF1 DOLK DSG2 ATP6V0A2 INSR NEXN MYPN PSMB8
